Apolipoprotein A messenger RNA (LPA mRNA)
Therapeutic Target Database, clinical trial target

Gene: LPA
Synonyms: Lp(a) (mRNA); Apolipoprotein(a) (mRNA); Apo(a) (mRNA)
Class: mRNA target
EC number: EC 3.4.21.-
Function: It has serine proteinase activity and is able of autoproteolysis. Inhibits tissue-type plasminogen activator 1. Lp(a) may be a ligand for megalin/Gp 330. Apo(a) is the main constituent of lipoprotein(a) (Lp(a)).

Drugs by highest clinical status
Phase 3: Pelacarsen
Phase 2: ISIS-APO(a); SLN360; AMG 890; LY3819469
